nuclear membrane
Xenopus tropicalis, Gene Ontology annotations

Either of the lipid bilayers that surround the nucleus and form the nuclear envelope; excludes the intermembrane space.

Identifier: GO:0031965
Parent terms: is a organelle membrane; part of nuclear envelope
Child terms with annotated genes: nuclear inner membrane (20); nuclear outer membrane (12)
Aspect: cellular component
Evidence codes: IBA biological aspect of ancestor; IEA electronic annotation; ISS sequence or structural similarity

Genes annotated directly (7):
- nrm (nurim): is active in, IBA
- akap6 (A-kinase anchoring protein 6): located in, IEA | is active in, IBA
- ctdnep1 (CTD nuclear envelope phosphatase 1): located in, ISS
- tmem147 (transmembrane protein 147): located in, ISS
- spast (spastin): located in, ISS
- osbpl3 (oxysterol binding protein like 3): located in, IEA | is active in, IBA
- osbpl6 (oxysterol binding protein like 6): is active in, IBA

Genes annotated directly: located in, IEA (40):
- adra1a (adrenoceptor alpha 1A)
- adra1b (adrenoceptor alpha 1B)
- alox5 (arachidonate 5-lipoxygenase)
- alox5ap (arachidonate 5-lipoxygenase activating protein)
- ambp (alpha-1-microglobulin/bikunin precursor)
- bcl2 (B-cell CLL/lymphoma 2)
- brox (BRO1 domain and CAAX motif containing)
- cept1 (choline/ethanolamine phosphotransferase 1)
- clic1 (chloride intracellular channel 1)
- dnajc1 (DnaJ heat shock protein family (Hsp40) member C1)
- erbin (apurinic/apyrimidinic endodeoxyribonuclease 1)
- gchfr (GTP cyclohydrolase I feedback regulator)
- ltc4s (leukotriene C4 synthase, gene 1)
- lypla1 (lysophospholipase 1)
- maco1 (macoilin 1)
- myof (myoferlin, gene 1)
- ndc1 (NDC1 transmembrane nucleoporin)
- noc4l (nucleolar complex associated 4 homolog)
- nup107 (nucleoporin 107kDa)
- nup153 (nucleoporin 153kDa)
- nup155 (nucleoporin 155kDa)
- nup210 (nucleoporin 210kDa)
- nup35 (nucleoporin 35kDa)
- nup42 (nucleoporin 42)
- nup50 (nucleoporin 50kDa)
- nup54 (nucleoporin 54kDa)
- nup62 (nucleoporin 62kDa)
- nup85 (nucleoporin 85kDa)
- nup98 (nucleoporin 98)
- osbpl8 (oxysterol binding protein like 8)
- plcb1 (phospholipase C beta 1)
- rbm15 (RNA binding motif protein 15)
- rchy1l (ring finger and CHY zinc finger domain containing 1 like)
- sort1 (sortilin 1)
- sumo1 (small ubiquitin like modifier 1)
- sun1 (Sad1 and UNC84 domain containing 1)
- sun2 (Sad1 and UNC84 domain containing 2)
- tmem168 (transmembrane protein 168)
- tpr (translocated promoter region, nuclear basket protein)
- XB5868338 (provisional ortholog of Sad1 and UNC84 domain containing 3)

Genes annotated directly: located in, ISS; IEA (6):
cnep1r1, nup93, sephs1, tmem18, tmem38a, tmem97

Further genes annotated to more specific terms (27):
- atp1b4 (ATPase, Na+/K+ transporting, beta 4 polypeptide)
- clmn (calmin)
- cptp (ceramide-1-phosphate transfer protein)
- gltpd2 (glycolipid transfer protein domain containing 2)
- itprip (inositol 1,4,5-trisphosphate receptor interacting protein)
- kash5 (KASH domain containing 5)
- lbr (lamin B receptor)
- lemd3 (LEM domain containing 3)
- majin (membrane anchored junction protein)
- nav3 (neuron navigator 3)
- nemp1 (nuclear envelope integral membrane protein 1)
- plpp6 (phospholipid phosphatase 6)
- rnf13 (ring finger protein 13)
- sigmar1 (sigma non-opioid intracellular receptor 1)
- sirt1 (sirtuin 1)
- slc75a1 (solute carrier family 75 member 1)
- syne1 (spectrin repeat containing, nuclear envelope 1)
- syne2 (spectrin repeat containing, nuclear envelope 2)
- syne3 (spectrin repeat containing, nuclear envelope family member 3)
- syne4 (spectrin repeat containing nuclear envelope family member 4)
- terb2 (telomere repeat binding bouquet formation protein 2)
- tm7sf2 (transmembrane 7 superfamily member 2)
- tmem120a (transmembrane protein 120A)
- tmem120b (transmembrane protein 120B)
- tmem43 (transmembrane protein 43)
- tmem53 (transmembrane protein 53)
- unc50 (unc-50 homolog)
